Ovarian_Helleman06_16genes
Homo sapiens, GeneSigDB

Table IV. List of The 16 Genes Selected as Most Predictive Genes with  For Each Gene  The Significance of Discrimination Between The Nonresponders and The Responders

Tissue: Ovarian
Study organism: Human
Platform: Custom cDNA Array
Source paper: PMID 16287073, Table41

Genes (14):
- CDC42EP4 (CDC42 effector protein 4)
- COL3A1 (collagen type III alpha 1 chain)
- FN1 (fibronectin 1)
- HDAC2 (histone deacetylase 2)
- HIF1A (hypoxia inducible factor 1 subunit alpha)
- INPP5A (inositol polyphosphate-5-phosphatase A)
- ITGAE (integrin subunit alpha E)
- LBR (lamin B receptor)
- PCNA (proliferating cell nuclear antigen)
- SENP6 (SUMO specific peptidase 6)
- SGPP1 (sphingosine-1-phosphate phosphatase 1)
- TOP2A (DNA topoisomerase II alpha)
- WTAP (WT1 associated protein)
- ZNF74 (zinc finger protein 74)
